Organism: Rattus norvegicus
Source: Reactome, Enrichment Map gene sets
Note: members projected from human orthologs

Genes (55):
Abl1, Ajuba, Ccnc, Cdk5, Cdk8, Crebbp, ENSRNOG00000062927, ENSRNOG00000066901, Ep300, Gps2, H2ab2, H2ac10, H2ac18, H2ac4, H2aj, H2ax, H2az2, H2bc1, H2bc12, H2bc27, H3c15, H3f3b, H4c1, Hdac3, Hist1h2bc,
Hist1h2bo, Hist1h2bq, Med1, Med10, Med12, Med13, Med14, Med16, Med17, Med20, Med23, Med24, Med27, Med30, Med31, Med4, Med6, Ncoa1, Ncoa2, Ncoa3, Ncoa4, Ncor2, Pparg, Ppargc1a, Ppargc1b,
Rb1, Rxra, Sirt1, Tbl1x, Tbl1xr1

Pathway: MLL4 and MLL3 complexes regulate expression of PPARG target genes in adipogenesis and hepatic steatosis
Identifier: R-RNO-9841922.1
